# Adenosine P1 receptors

Organism: Rattus norvegicus
Source: Reactome, Enrichment Map gene sets
Note: members projected from human orthologs

Genes (4):
- Adora1 (adenosine A1 receptor)
- Adora2a (adenosine A2a receptor)
- Adora2b (adenosine A2B receptor)
- Adora3 (adenosine A3 receptor)

Identifier: R-RNO-417973.1
